Transcription factor: GSC2 (goosecoid homeobox 2)
Species: Homo sapiens
Database: ChEA3 tissue library, other lower GI
Content: genes co-expressed with the factor in samples of this tissue

Co-expressed genes (300):
OR4K2, OR8K1, PRAMEF30P, SSX19P, OR4K1, OR51F3P, SSX9P, OR11G2, CTC-499B15.1, DEFB128, OR9K2, OR2V2, TRIM51CP, RP13-150K15.1, OR5I1, OR5T3, OR8J3, PRAMEF31P, RP11-638O6.1, KRTAP9-3, CEP57L1P1, OR4C6, OR8H2, RP11-144A16.3, SPATA31A1,
OR2M1P, RP11-18B16.1, KCNA10, BX072566.1, SPATA31A3, KRTAP10-3, OR11H1, OR51F1, KPRP, IL9RP2, IGHV2OR16-5, CYLC1, RP11-652G5.1, FAM47B, CST9L, RP11-621H8.2, IGHVII-74-1, APOOP2, CST9LP1, CXCL1P1, CYP2A7P1, DEFB125, KRTAP4-3, LCE1F, OR4A5,
OR4Q3, OR6C70, OR6C74, RP11-298E10.1, RP11-321E2.2, RP11-44I10.5, RP11-472G23.3, RP11-555K2.1, RP11-65B23.5, RP13-177J6.1, RP13-177J6.2, RP13-34L8.8, SAGE4P, TRAPPC2P9, XKRY, MED15P1, OR4C16, RP13-238N7.2, RP11-232D9.2, SAPCD2P1, PRAMEF33, CTC-457E21.4, S100A7P3, RP1-298M8.1, RP11-439K3.4,
KRT8P27, MED28P4, OR7G2, OR10J1, OR4D8P, OR10H2, TAAR2, OR2J1, OR10A7, RPS19P6, RTP2, TGIF2LY, ILF2P2, PRAMEF18, OR2T12, HAUS1P2, NIP7P1, AC079776.6, RP11-228G3.1, CTD-2309H9.4, AC005722.4, RP4-753D5.3, OR9I1, KRTAP10-4, EXTL2P1,
RCC2P5, ELK2AP, BMP6P1, KRTAP4-4, ROBO2P1, CH17-128G5.1, TNPO1P2, OR5M4P, OR10G3, OR1A1, TRBV20OR9-2, RP11-51C14.1, KRTAP19-3, TFAP2D, CNN2P7, C11orf40, MTND4LP24, TCHHL1, OR8U3, OR52N5, RP1-43O17.1, TRIML1, KRTAP10-9, FAM220BP, AC017081.2,
POTEA, MTCYBP27, TAS1R2, NIPA2P2, GARIN5B, CTD-2343P13.1, PDHA2, OR7E160P, OR13C9, MKNK2P1, LCE5A, OR4N5, IZUMO3, XKRYP7, AK4P2, NANOS2, OR1D2, CDY2A, OR10X1, OR52A5, ABITRAMP1, OR5H2, AL031601.5, RP11-163O19.10, RP11-1396O13.15,
OR5K4, OR4B1, OR5H1, OR4C45, OR2G2, CTD-2571L23.9, AC007560.1, CXorf66, RP13-177J6.3, OR51A4, SLC25A20P1, RP11-589M4.2, KRT17P6, RP11-274J15.2, IGLJ7, GEMIN8P2, RP11-81H14.3, OR2M7, HTR1A, DEFB103B, MRGPRG, RP11-335F8.2, TRBV21OR9-2, FSHB, SSU72L3,
BMP10, OR8D2, HAUS6P2, RP11-397D21.1, ADH5P4, SPATA31D1, PASD1, OR11H3P, OR5H6, AC073869.2, KHSRPP1, CHCHD2P2, DEFB103A, OR4C15, IGHV4OR15-8, DNAJA1P5, FAM24A, OR11H12, OR2L6P, TERF1P1, OR4A15, C11orf98P1, AP000275.64, CGB2, LCE1E,
SOCS5P3, RP11-347C12.8, OR51G2, PYY3, SUN5, OR8I2, RP11-235G24.2, SPPL2C, OR56A1, RCC2P7, TAS2R41, CTB-95B16.1, RP11-719K4.7, AC093716.1, BIN2P2, ADH5P2, OR5H15, KRT17P3, RP11-290I21.2, OR4A47, ELOBP3, KRTAP10-12, CT476828.11, CT476828.22, RP11-959I15.1,
TCP11X3P, TOPAZ1, OR10G1P, OR2L3, SCN10A, PRAMEF7, AC092638.2, AC093166.2, AC004941.5, OR56A4, ECEL1P3, IFNL2, RP11-973N13.5, TRIM43B, DEFB112, RP11-269C4.1, TUBA3C, H2AB1, SPANXN5, AC138472.4, KRTAP10-11, AKAP4, ZP4, AC092646.2, LYZL1,
OR8G1, FIGLA, CIMIP4, IGLC4, CARD18, OR2G3, OR6K2, AC004899.3, NDUFS5P3, OPN1MW, MAGEB4, CICP26, TMSB10P1, OR6K3, RP11-96F8.1, AC013269.5, KRTAP12-2, CTD-2342I9.1, SCGB1C1, RPA2P2, OR10V1, MTCO3P40, ODF4, KPLCE, RP11-552J9.14,
OR4M1, OR56A5, OR52M1, CTB-60B18.22, TRIM64EP, AC079112.1, TRIM49B, OR6Q1, MAGEA9B, FGF3, BPIFB3, MESTP4, FAM90A9, OR5J2, RP11-642E20.5, RP11-434C1.4, OR4D6, PRAMEF17, LYPLA1P3, EVX2, FUNDC2P4, CT45A3, KRTAP4-11, AC018696.1, RP11-411B10.5
